Organism: Mus musculus
Source: Mouse Genome Informatics, Mammalian Phenotype annotations of single-gene genotypes

Genes whose perturbation gives this phenotype (10):
- Gabrb1 (gamma-aminobutyric acid type A receptor subunit beta 1): Gabrb1<m1Qnma>/Gabrb1<+> PMID:24281383
- Med1 (mediator complex subunit 1): Med1<tm1Rgr>/Med1<+> PMID:10882104
- Lhx3 (LIM homeobox protein 3): Lhx3<tm1Lmgd>/Lhx3<tm1Lmgd> PMID:8638120
- Ccdc6 (coiled-coil domain containing 6): Ccdc6<tm1Afus>/Ccdc6<tm1Afus> PMID:25970781
- Sox3 (SRY (sex determining region Y)-box 3): Sox3<tm1Rlb>/Y PMID:14981518
- Sox2 (SRY (sex determining region Y)-box 2): Sox2<tm1Rlb>/Sox2<+> PMID:16932809
- Zfhx3 (zinc finger homeobox 3): Zfhx3<Gt(RRJ548)Byg>/Zfhx3<Gt(RRJ548)Byg> PMID:18272476
- Lhx4 (LIM homeobox protein 4): Lhx4<tm1Ssp>/Lhx4<tm1Ssp> PMID:12183375
- Insm1 (insulinoma-associated 1): Insm1<tm1Cbm>/Insm1<tm2.1Cbm> PMID:24227653; Insm1<tm1Cbm>/Insm1<tm1Cbm> PMID:24227653
- Igsf1 (immunoglobulin superfamily, member 1): Igsf1<tm1Zuk>/Y PMID:23143598

Further genes annotated to more specific terms (5):
- Cga (glycoprotein hormones, alpha subunit)
- Dio3 (deiodinase, iodothyronine type III)
- Prop1 (paired like homeodomain factor 1)
- Trh (thyrotropin releasing hormone)
- Vgf (VGF nerve growth factor inducible)

Phenotype: decreased thyroid-stimulating hormone level
reduced amount of the hormone that stimulates the growth and function of the thyroid gland
Identifier: MP:0005134
Synonyms: decreased thyropic hormone level; decreased thyrotrophin level; decreased thyrotropin level; decreased TSH level; reduced thyroid-stimulating hormone level
Parent terms: is a abnormal thyroid-stimulating hormone level; is a decreased pituitary hormone level
Child terms with annotated genes: decreased circulating thyroid-stimulating hormone level (6)
